Transcription factor: MEIS1 (Meis homeobox 1)
Organism: Homo sapiens
Source: UniBind robust binding sites (part 1 of 2)
Method: ChIP-seq peaks with a well-placed motif match, within 1000 bases of a transcription start site; from most of the collection's experiments

Genes with a site, most supported first (2834):
ARHGAP21, DEPP1, ZNF503-AS1, ENSG00000230731, NRG4, ENSG00000196826, ENSG00000230310, ZNF564, TPM4, ENSG00000230155, EXOC1-AS1, SSBP2, ZNF510, ISG15, AL645608.1, SLC2A5, RNU5E-1, AL021155.5, UBR4, ENSG00000231978, RPS6KA1, ARID1A, ENSG00000290006, ENSG00000289576, SESN2,
PHACTR4, BSDC1, S100PBP, YARS1, PPIH, EIF2B3, CYP4A44P, CDKN2C, EPS15-AS1, ENSG00000228121, NFIA, AL353771.1, GBP2, ALG14, ENSG00000226822, SARS1, PMVK, AL451085.1, MNDA, SLAMF1, AL592295.4, AL592295.5, DUSP12, TIPRL, AL136987.1,
AL513314.1, ENSG00000237193, LINC01132, ENSG00000289377, TBCE, LOC124904559, KMO, ZNF695, USP6NL, AL355870.1, SYNPO2L-AS1, ZNF503, ZNF503-AS2, RNU1-19P, AL391704.2, PDCD4, ENSG00000203497, PDZD8, ENSG00000289568, STIM1, OR52A1, HBD, LOC124902629, ENSG00000289919, LINC02683,
AC110058.1, PAX6, CD59, ENSG00000289990, OR4D9, MS4A7, MS4A14, DNAJC4, SLC25A45, KDM2A, ENSG00000256681, EED, CASP4, JAML, PRDM10, PRDM10-DT, AC005293.1, FERRY3, RAD51AP1, LPAR5, AICDA, GPR19, ARHGDIB, IRAG2, AC012150.1,
RPLP2P4, AC025031.4, RACGAP1, ENSG00000289854, RAB5B, BAZ2A, OS9, ENSG00000289283, DUSP6, BTG1, ENSG00000245904, CRADD, ARPC3, PPP1CC, SDSL, LINC00173, SIRT4, MPHOSPH9, MTRFR, COG3, PARP2, AL355075.4, RPPH1, AL355075.3, ENSG00000259060,
RNASE6, HNRNPC, TRAJ24, TRAJ23, NGDN, LTB4R, NIN, GNG2, PSMA3, WDR89, LOC105370532, ENSG00000259079, ZFYVE1, AC007686.4, ENSG00000258380, TDP1, EFCAB11, ENSG00000259053, TC2N, AL356017.1, EVL, FMN1, MEIS2, AC078909.1, LOC105370777,
ENSG00000179362, ICE2, RORA-AS1, AC100830.3, RNU5B-1, BCL2A1, MIR9-3HG, LINC01585, ENSG00000289281, LINC00921, ENSG00000290183, AC127459.1, ARHGAP17, RABEP2, LOC112694756, TBC1D10B, ITGAL, Y_RNA, SHCBP1, CYB5B, AP1G1, ENSG00000279591, ENSG00000279420, GSE1, ENSG00000260498,
DBNDD1, SMG6, SPAG5, ENSG00000227543, LOC101927018, SSH2, AC127024.2, SP2, ENSG00000264920, ENSG00000263798, PRR11, SKA2, DCAF7, ENSG00000288894, RAB37, SEPTIN9, SCAT1, SLC26A11, SGSH, NARF, NARF-AS2, YES1, CHMP1B, GATA6-AS1, AC064801.1,
TSHZ1, ABCA7, ENSG00000269711, EVI5L, RAB11B, MIR4999, RAB11B-AS1, ENSG00000267174, ZNF136, ZSWIM4, DCAF15, ADGRL1-AS1, SUGP2, ZNF101, ZNF675, RN7SL402P, PSMD8, GMFG, ENSG00000290031, BLVRB, POU2F2, ENSG00000254887, GSK3A, ENSG00000279539, CIC,
PPP5C, TMEM160, CARD8, CARD8-AS1, AC011450.1, RPS11, AP2A1, C19orf48P, ISOC2, ENSG00000236790, UBXN2A, FAM161A, ENSG00000289247, ENSG00000242735, LOC124906013, SPRED2, MEIS1, MTHFD2, ST3GAL5, ENSG00000226905, ENSG00000236307, VMA22, IMP4, ENSG00000228236, CYTIP,
DHRS9, CIRSR, SCRN3, MIR4437, ENSG00000289389, MIR1245A, MIR1245B, SGO2, CFLAR-AS1, CMKLR2, ENSG00000237525, LINC01963, DOCK10, RHBDD1, ENSG00000290086, SPTLC3, ENSG00000279164, LINC01431, CST7, ENSG00000286311, AL035458.2, ACOT8, ZSWIM3, CEBPB-AS1, RIPOR3,
CASS4, GRIK1-AS3, ENSG00000238220, ENSG00000205622, PKNOX1, AC007731.3, ENSG00000289564, EIF4ENIF1, AL096701.4, IFT27, TNRC6B, ENSG00000261202, MRTFA, SRGAP3, SRGAP3-AS4, CAPN7, BTD, SATB1, C3orf86P, ZNF852, RBM5, SELENOK, ENSG00000289063, ARHGEF3, C3orf38,
RPL24, ENSG00000244119, BBX, ENSG00000242992, LOC124909446, P2RY14, MBNL1, TIPARP, PIK3CA, PIK3CA-DT, DNAJC19, SOX2-OT, KLHL6, YEATS2, RFC4, AC112907.1, TNK2, ENSG00000224614, RBPJ, SEC31A, THAP9, THAP9-AS1, PPM1K, PPM1K-DT, ANK2,
NOCT, MGST2, ROPN1L, ENSG00000250600, CARD6, TMEM267, AC114956.3, GAPT, LOC105379003, MAST4, ENSG00000229666, AC026726.1, LUCAT1, Metazoa_SRP, CHD1, LOC100289230, ENSG00000272523, ENSG00000289260, MAN2A1, ENSG00000271849, GRAMD2B, TMCO6, FBXO38, ENSG00000247199, HAVCR2,
AC025437.3, PWWP2A, ENSG00000279368, SSR1, LOC105374971, H4C3, H2BC4, ENSG00000291336, H2BC5, ENSG00000289117, ENSG00000291338, ABT1, AL358933.1, ZSCAN16-AS1, ZSCAN31, ZSCAN23, PRICKLE4, CCND3, ZNF292, LOC124901355, CASP8AP2, MMS22L, MIR2113HG, PNISR, ENSG00000228506,
SCML4, DSE, TSPYL4, ENSG00000280155, LINC01013, AL355881.1, LOC101928373, ENSG00000288714, AIG1, ENSG00000229017, ENSG00000288551, LATS1, ARID1B, MIR3692, SUN1, HYCC1, GPR141, ENSG00000290149, ZNF92, TRAPPC14, MOSPD3, PIK3CG, TMEM168, ING3, ENSG00000289434,
TBXAS1, ABCB8, LINC01003, ENSG00000289622, GSR, LETM2, AC022182.1, RPS20P20, RPL7, LOC105375924, RPSAP74, ENSG00000253217, YWHAZ, SLEAR, OXR1, FER1L6-AS1, AC100871.2, ENSG00000250727, LOC101927588, TMEM65, PLGRKT, IFT74, IFT74-AS1, C9orf72, DCTN3,
NMRK1, OSTF1, SYK, ZNF189, FPGS, AL136141.1, MT-ND1, MT-TL1, TBL1X, UBA1, TSR2, CHIC1, MAP2K4P1, SLC9A6, NADK, KCNAB2, ENSG00000237436, UTS2, RERE, AL357140.4, AC254633.1, DDI2, OTUD3, PLA2G5, ENSG00000236216,
LINC00339, LINC01635, ENSG00000289694, ENSG00000285794, CDC42, ELOA-AS1, LYPLA2, AL590609.3, SRSF10, SYF2, AL031432.4, AL020996.3, PAQR7, PIGV, SLC9A1, ENSG00000231207, LOC105376892, STX12, AL020997.2, AL353622.2, SNHG12, SNORA44, SNORA16A, TAF12, AL360012.1,
RNU11, EPB41, SRSF4, ENSG00000284543, PEF1, ENSG00000235790, AC114488.3, KHDRBS1, EIF3I, HDAC1, AC114489.1, AK2, LOC100420336, ENSG00000230955, MACF1, CAP1, ENSG00000287743, SCMH1, IPO13, ENSG00000288573, RNU5F-1, BEST4, DYNLT4, BTBD19, ENSG00000290041,
TESK2, ENSG00000288208, ENSG00000227857, RAD54L, TMEM275, ENSG00000290081, ELAVL4, FAF1, LINC01562, TTC39A, OSBPL9, MIR4422HG, AL390243.1, ENSG00000237352, KANK4, IL23R, AL035412.1, ANKRD13C, ANKRD13C-DT, ENSG00000235782, IFI44, LINC01140, ENSG00000235308, GBP3, GBP1,
GBP5, BRDT, RN7SL692P, RN7SKP123, FNBP1L, SLC44A3-AS1, PLPPR5, AGL, LRRC39, RTCA, ENSG00000224616, EXTL2, SLC30A7, AC104506.1, SLC25A24, ENSG00000280186, HENMT1, AL160171.1, ATXN7L2, AMPD2, AL160006.1, LAMTOR5-AS1, SLC16A1, PTPN22, HIPK1,
ATP1A1-AS1, CD101, AL359915.1, LINC01780, RNU1-75P, RNVU1-23, PDZK1, ENSG00000244619, RNVU1-6, ENSG00000233396, AC239799.2, RPL7AP15, RPRD2, ENSA, LOC112268239, GOLPH3L, CTSS, ZNF687, ZNF687-AS1, AL391069.1, PSMB4, TDRKH, TDRKH-AS1, THEM4, FLG-AS1,
NPR1, JTB, JTB-DT, TPM3, RNU7-57P, PBXIP1, FLAD1, LOC105371729, MEF2D, ENSG00000288835, IQGAP3, SH2D2A, SPTA1, AIM2, RNA5SP60, ENSG00000279430, COPA, NCSTN, AL121985.1, LY9, PPOX, ENSG00000290115, TOMM40L, SDHC, ATF6,
ATF6-DT, NUF2, RGS5, LOC127814295, LOC124904671, PBX1-AS1, TMCO1, ENSG00000224358, POGK, STYXL2, RPS17P6, SELP, SELL, KIFAP3, FMO4, GM2AP2, PRDX6-AS1, RABGAP1L, CACYBP, LOC105371622, TOR3A, ABL2, TOR1AIP2, CEP350, AL353708.1,
MR1, ENSG00000228918, RGS8, NMNAT2, NCF2, ENSG00000289581, ENSG00000285847, RNA5SP72, LINC01036, LOC107985241, RGS2-AS1, ENSG00000228687, LGR6, CYB5R1, TMCC2, IL19, FCMR, ENSG00000203709, CD34, FLVCR1, FLVCR1-DT, RPS6KC1, KRT18P12, ENSG00000224584, ENSG00000232809,
TGFB2, ENSG00000232480, SLC30A10, BPNT1, LINC02817, ENSG00000227925, ENSG00000229399, ENSG00000289962, LOC102723834, SRP9, SDE2, ENSG00000289341, H3-3A, ZNF678, GUK1, IBA57, NUP133, ENSG00000223635, LOC124904542, ARV1, COA6, COA6-AS1, AL161640.2, LNCATV, HNRNPU,
ZNF670-ZNF695, ZNF670, ENSG00000290683, NLRP3, GCSAML, OR2T10, WDR37, AL451164.1, ENSG00000287023, FBH1, MIR3155A, MIR3155B, LINC02649, LOC105376387, LINC02642, SFTA1P, MIR1265, ENSG00000228181, VIM, NSUN6, AIFM1P1, UBE2V2P1, SKIDA1, MLLT10, AL358780.1,
KIAA1217, ANKRD26, LINC02652, LOC105376479, ENSG00000289412, EPC1, CREM, PCAT5, SNORD3J, ZNF32, ENSG00000224162, NCOA4, AC068898.1, WDFY4, VSTM4, BICC1, EGR2, JMJD1C, ENSG00000228065, ENSG00000277056, RPL21P92, KIFBP, TACR2, COL13A1, SAR1A,
ENSG00000229097, DNAJB12, RNU6-805P, ENSG00000231471, ANXA7, ENSG00000237139, MYOZ1, SYNPO2L, ZSWIM8, ADK, ENSG00000272692, COX6CP15, POLR3A, SH2D4B, RPS7P9, ENSG00000233703, ENSG00000278333, IFIT3, KIF20B, AL157400.3, ENSG00000280560, KIF11, HHEX, LGI1, RAB11AP1,
TBC1D12, PIK3AP1, GOT1, GOT1-DT, SLC25A28, ELOVL3, GBF1, SUFU, ACTR1A, ENSG00000166272, TAF5, SH3PXD2A-AS1, MIR609, ACSL5, MIR4295, ENSG00000288933, ABLIM1, RPL15P13, SLC18A2, SLC18A2-AS1, RN7SL749P, INPP5F, AC025947.1, DMBT1L1, IKZF5,
AL160290.1, EEF1AKMT2, ENSG00000258539, MIR4296, LINC01163, LRRC27, CYP2E1, BET1L, RIC8A, CD81, RHOG, STIM1-AS1, AC090587.2, OR51D1, ENSG00000236248, TRIM34, OR52U1P, OR52N2, SMPD1, TMEM41B, IPO7, ZNF143, ZNF143-AS1, SBF2, AC124276.1,
ENSG00000254791, SOX6, ENSG00000242527, ENSG00000242353, ENSG00000227160, ENSG00000284969, COMMD9, IFTAP, RAG2, LRRC4C, LINC02716, CRY2, CSTPP1, MADD, MIR4487, MTCH2, OR9M1P, OR10AG1, OR5M3, ENSG00000284732, TIMM10, MIR130A, CLP1, CTNND1, LPXN,
GLYATL2, ENSG00000254786, OSBP, ENSG00000255139, PATL1, RN7SKP192, OOSP2, CCDC86, PTGDR2, BEST1, RPS2P37, TUT1, ENSG00000255508, TTC9C, TAF6L, AP001160.2, COX8A, ENSG00000256100, RASGRP2, ATG2A, AP000944.1, AP000769.6, ENSG00000290061, PCNX3, CD248,
DPP3, RBM4B, PC, POLD4, AP003419.2, KMT5B, TPCN2, ARAP1, STARD10, AP002761.2, P2RY6, MRPL48, PGM2L1, AP001085.1, MIR548AL, SPCS2, XRRA1, UVRAG, ENSG00000255507, INTS4, AP003086.1, DLG2, TMEM126B, SYTL2, PICALM,
HIKESHI, LOC101929174, AP000786.1, AMOTL1, CNTN5, RPS6P17, CASP5, ALKBH8, ACAT1, AP002433.1, AP003973.2, ALG9, NCAM1, MPZL3, DPAGT1, ENSG00000289124, SORL1, MIR100HG, AP002762.3, LOC124900305, OR8F1P, OR8A2P, OR8Q1P, MSANTD2, MSANTD2-AS1,
STT3A, ENSG00000149557, CDON, ENSG00000257271, ETS1, MIR6090, KCNJ5-AS1, ARHGAP32, AP002856.3, KDM5A, CCDC77, AC006205.1, LRTM2, CACNA2D4, ITFG2, ITFG2-AS1, ENSG00000258325, RNU6-174P, NCAPD2, MRPL51, CHD4, ENSG00000285238, CDCA3, USP5, C12orf57,
RNU7-1, U47924.2, CD163, GDF3, ZNF705A, KLRG1, AC006581.1, CD69, AC091814.1, CLEC2B, CLEC2A, OLR1, APOLD1, GPRC5D, LINC02909, AC023051.1, ENSG00000290042, AC087257.1, FAR2-AS1, ENSG00000252204, RPL7AP74, LOC100419293, ANO6, PFKM, ENSG00000258051,
ENSG00000279875, KANSL2, AC117498.1, MCRS1, PRPF40B, TMBIM6, LARP4, ATF1, TMT1A, ENSG00000289695, ENSG00000257125, SOAT2, AAAS, SP1, CALCOCO1, SCAT2, NCKAP1L, OR6C4, CD63, CD63-AS1, CDK2, PMEL, RBMS2, ATP5F1B, NACA,
AC026120.3, SHMT2, USP15, MIR6125, TBK1, AC135279.4, RASSF3-AS1, ENSG00000256077, LINC02882, ATXN7L3B, CCNG2P1, AC089998.4, AC090680.1, LINC02458, ENSG00000139323, POC1B-GALNT4, LOC105369908, ENSG00000257512, NUDT4, RN7SL483P, VEZT, METAP2, AC007656.1, ENSG00000276398, ENSG00000278802,
RNU4-41P, LINC02453, MYBPC1, IGF1, TXNRD1, ASCL4, SELPLG, CORO1C, ENSG00000256262, ACACB, ANKRD13A, ENSG00000280426, NAA25, OAS1, DDX54, RITA1, ENSG00000257359, AC078880.1, AC079384.2, MAP1LC3B2, PRKAB1, PRKAB1-AS1, RNU4-2, PLA2G1B, COQ5,
SPPL3, ENSG00000286493, ENSG00000286586, LINC01089, LINC02985, VPS33A, ENSG00000256861, ENSG00000280097, ENSG00000256810, AC138466.3, FBRSL1, RNU6-327P, TNFRSF19, PARP4, ENSG00000273628, PAN3, LINC00426, ENSG00000225039, UBE2L5, ALOX5AP, ANKRD26P4, STARD13, RFC3, NBEA, ALG5,
EXOSC8, COG6, MIR5006, ENSG00000237263, SMIM2-AS1, ENSG00000277831, LCP1, LRRC63, RUBCNL, LINC01198, AL359880.1, HTR2A, ITM2B, DLEU2, INTS6-AS1, CKAP2, CKAP2-DT, ENSG00000237092, ENSG00000225510, LINC00434, ENSG00000279657, LINC00355, ENSG00000289887, GPR18, ENSG00000285448,
ITGBL1, TPP2, ENSG00000279157, AL157762.1, TNFSF13B, ENSG00000229792, TEP1, RNA5SP382, OSGEP, APEX1, LOC100129923, CHD8, ENSG00000276428, TRDD3, TRAJ61, TRAJ59, TRAJ60, TRAJ42, TRAJ41, TRAJ35, TRAJ1, LRP10, PSMB5, PABPN1, AL049829.2,
CMTM5, ENSG00000273618, JPH4, AL135999.3, IPO4, AL136295.17, CHMP4A, ENSG00000254692, MDP1, ENSG00000260669, ADCY4, STXBP6, ENSG00000258591, MIS18BP1, ENSG00000258401, RPS29, RN7SL1, LRR1, ENSG00000214900, ENSG00000258711, FRMD6, CNIH1, ENSG00000285774, MIR4308, AL161757.3,
TIMM9, KIAA0586, LRRC9, PCNX4, PCNX4-DT, AL390816.1, PPP2R5E, ENSG00000261242, MIR4706, RDH11, ZFYVE26, RAD51B, AL133313.1, LOC646548, AC004817.3, SIPA1L1, AC005993.1, RGS6, DPF3, AC005280.2, ENSG00000285006, DLST, ACYP1, GPATCH2L, AC016526.2,
VASH1, LINC02288, AHSA1, VIPAS39, CEP128, STON2, RNU6-835P, ENSG00000258826, HISLA, FOXN3, PSMC1, ENSG00000275198, TTC7B-AS2, RPS6KA5, DGLUCY, LOC124903372, ENSG00000277468, VRK1, RNU1-47P, ENSG00000275134, PPP2R5C, ENSG00000259088, TNFAIP2, ENSG00000259717, ENSG00000289917,
GPR132, AVEN, EMC7, PGBD4, DPH6, DPH6-DT, ENSG00000137843, RNA5SP392, PHGR1, RMDN3, C15orf62, ENSG00000259521, INO80, OIP5, NUSAP1, TYRO3, AC073657.1, SNAP23, SNORA41B, DUT, DUT-AS1, GALK2, SLC27A2, ENSG00000259632, AC023906.2,
AC023906.3, UNC13C, ENSG00000273721, PPIB, AC069368.2, ENSG00000289992, SMAD3, PIAS1, CORO2B, ENSG00000273851, ENSG00000260103, AC012435.3, FAM219B, COX5A, PPCDC, ZFAND6, ABHD17C, AC023302.1, ENSG00000279834, LOC105370921, CPEB1-AS1, SNHG21, AC105339.6, FSD2, SH3GL3,
ENSG00000176700, ENSG00000291159, ENSG00000259273, ENSG00000225193, AC021422.1, ENSG00000289066, ENSG00000272888, ENSG00000289200, CHD2, LETR1, NR2F2-AS1, ENSG00000287321, ARRDC4, AC019254.2, ENSG00000289271, BAIAP3, NUBP2, SPSB3, OR1F2P, ZNF174, ZSCAN32, LINC01569, MGRN1, ALG1, ABAT,
HAPSTR1, AC131649.1, ZC3H7A, AC109597.2, MRTFB, COQ7, COQ7-DT, SYT17, ENSG00000275908, ABCA15P, ENSG00000283421, UQCRC2, AC092119.2, LOC105371129, RBBP6, IL21R, LOC100128079, QPRT, SPN, C16orf54, AC009133.3, ALDOA, AC093512.1, ZNF688, AC002310.2,
ZNF668, ZNF646, LOC100421259, ENSG00000260782, SIAH1, LINC02128, CHD9, ENSG00000288801, LINC02140, LOC105371272, BBS2, MT1X, ENSG00000259827, HERPUD1, ENSG00000279803, ENSG00000260828, ENSG00000288753, LOC388282, CFAP20, ENSG00000260927, MATCAP1, FBXL9P, TMEM208, RNU1-123P, ATP6V0D1,
ATP6V0D1-DT, RPS2P45, VPS4A, ENSG00000221514, ATXN1L, AC009127.1, PMFBP1, AC116667.2, AC099508.1, CFDP1, AC009163.7, ENSG00000262583, NUDT7, MAF, CMIP, USP10, ENSG00000205018, ENSG00000261226, AC092120.1, VPS9D1, PITPNA-AS1, DPH1, ARRB2, AC091153.4, PSMB6,
ENO3, GABARAP, ENSG00000279641, EIF5A, NEURL4, ENSG00000224647, SHBG, SAT2, GUCY2D, SNORD118, ENSG00000279152, RANGRF, GAS7, ZNF18, ENSG00000289910, AC005277.2, SNHG29, ENSG00000277108, ENSG00000278864, COPS3, DRC3, TOM1L2, ALKBH5, ENSG00000263045, LINC01992,
PIGS, SUPT6H, SDF2, TLCD1, PHF12, ENSG00000263709, AC023389.1, LOC124904117, EFCAB5, GOSR1, ATAD5, RPS17P3, AC138207.4, ENSG00000265798, EVI2A, AC004147.1, CCL7, AC022903.1, UNC45B, SLFN5, AC022916.1, SLFN12, SLFN14, PEX12, LASP1,
ENSG00000265428, CDK12, LOC105371773, CCR7, KRT36, STAT3, ATP6V0A1, AC107993.1, ENSG00000267765, AC100793.4, AARSD1, ENSG00000279602, LINC00910, G6PC3, HROB, ITGA2B, NMT1, DCAKD, EFCAB13, ENSG00000263293, KPNB1, ENSG00000289599, HOXB3, HOXB9, PHOSPHO1,
AC006487.2, FAM117A, KAT7, ENSG00000204584, ENSG00000278963, MBTD1, UTP18, ENSG00000263096, TMEM100, MSI2, CUEDC1, SUPT4H1, RNF43, LOC124904154, ENSG00000290039, MIR4729, VMP1, PTRH2, TUBD1, RPS6KB1, HEATR6, TBX2, AC005746.2, ENSG00000267280, CD79B
